# zinc ion binding (GO:0008270)

Organism: Saccharomyces cerevisiae
Source: YeastEnrichr library GO Molecular Function 2018
Set type: genes annotated to a Gene Ontology molecular function

Genes (28):
- SEC23 (GTPase-activating protein SEC23)
- GUD1 (guanine deaminase)
- CAR1 (arginase)
- RAD14 (DNA repair protein RAD14)
- FOL2 (GTP cyclohydrolase I)
- CCS1 (copper chaperone CCS1)
- COX4 (cytochrome c oxidase subunit IV)
- VPS29 (retromer subunit VPS29)
- RPS29A (40S ribosomal protein uS14 RPS29A)
- TMA108 (Tma108p)
- PPR1 (Ppr1p)
- NEL1 (GTPase-activating protein NEL1)
- DSS4 (guanine nucleotide exchange factor DSS4)
- KTI11 (Kti11p)
- RPS29B (40S ribosomal protein uS14 RPS29B)
- HEM2 (porphobilinogen synthase HEM2)
- YFR018C (uncharacterized protein)
- ZAP1 (Zap1p)
- CDD1 (cytidine deaminase)
- HOT13 (Hot13p)
- AAP1 (arginine/alanine aminopeptidase)
- NCE103 (carbonate dehydratase NCE103)
- RPB10 (DNA-directed RNA polymerase core subunit RPB10)
- SOD1 (superoxide dismutase SOD1)
- APE2 (metallo-aminopeptidase)
- PEF1 (Pef1p)
- FBA1 (fructose-bisphosphate aldolase FBA1)
- RPC10 (DNA-directed RNA polymerase core subunit RPC10)
